# SNU407

Organism: Homo sapiens
Source: Harmonizome dataset CCLE Cell Line Gene Mutation Profiles
Set type: cell line
Association: gene-cell line associations by mutation of gene in cell line
Measurement: gene mutation by hybrid capture sequencing

cell line derived from large_intestine (Cancer Cell Line Encyclopedia)

Genes (327):
TNRC6B, CSMD3, GRIN2A, KRAS, KMT2C, SCRIB, ADAMTS18, EPHB6, FMN2, STK35, NAV3, DVL1, SULF2, EIF4G1, LRRK1, CDC7, ELAVL1, PIP5K1B, PDZRN4, NTRK2, FNBP1, AXIN1, EPHA8, WNK3, RRM2,
TAOK3, CYP2B6, MAST2, EPHB2, ACVR1, EP300, DOCK3, CHEK2, CCNE1, ZNF217, CTBP2, EHBP1, FANCC, NPR2, SULF1, OBSCN, TYK2, KSR1, TAF1, FPGT, PRKDC, UNC13C, DPYD, CDK18, ERBB3,
ZNF608, NUP214, IL1RN, HIF1A, BTRC, CDK5, PTPRD, KDR, CREB3L2, SGK1, VEGFC, RIF1, WNT1, NPM1, GPHN, TBX18, BIRC5, EPHA2, NLRP10, PRKCE, TRPM8, PRKCI, PTPRT, ERBB4, MYH10,
FLT4, IL1B, STK38, MYO3A, EPHA7, SEPTIN3, SYK, TP73, RABEP1, PDIK1L, FANCM, PARP1, HCK, NTRK1, BMPR2, NSD2, EGFR, PTK2B, PAX3, NR1H2, STAT5B, SMURF1, PRKD1, MSH2, PKDCC,
GRK4, N4BP2, ITK, ROBO2, TRIP11, ZNF423, CLTCL1, NEK8, ROCK1, MARK2, POU5F1B, MAPKAPK5, KAT6A, TFDP1, WEE2, PTGS2, INPP4B, AURKC, SEPTIN6, PPP1R3A, PEX5L, PKN2, BRAF, RGS22, TLN1,
SCARA5, ARHGEF7, WNK4, ACVR1B, SMARCA4, RAD51, DIP2C, FLNA, FBN2, USP6, MYH1, TFPT, CIC, LTK, KAT6B, TNIK, NCAM1, CTNNB1, KTN1, TNNI3K, BCL11B, CXCR4, TCERG1L, DDX6, FLT1,
MOK, SMAD7, UBR5, ADAMTS20, CDC42BPB, LMNA, SUZ12, EPHA6, NPR1, EPHB1, DST, DNAH8, ITPR2, MYLK, CNTRL, RPTOR, TSC2, BRCA2, CXCR2, CNTN1, PAK6, NPAT, SCYL3, SRPK1, TNK2,
PIK3CA, PMS2, PTCH1, MTMR11, STK31, ATP8B1, CEP43, MAP2K6, PDE4DIP, MCM3AP, HDLBP, RPL22, PML, MAP3K7, HAPLN1, KPNA5, FASN, IGFBP5, INSRR, FIP1L1, LRP1, CAMKV, AXL, PXK, ATP11A,
RARB, OLFM4, TRRAP, MECOM, PIK3C2G, RNASEL, ARHGAP29, CHRNA5, CNTN5, NPRL2, DNMT3B, TPR, PAFAH1B2, DDIT3, ATIC, FOXP1, NYNRIN, ADAM28, PLCG2, HSP90B1, DLC1, SP140, MAP3K21, SBK2, NIPBL,
ROCK2, PRAG1, ABL2, CYFIP1, ACVR2A, TRIM67, PTCH2, POMK, TNKS2, CSNK1G3, FBXW7, PLK2, LRRC2, RBBP8, PI4KA, MYH9, ADGRB3, PDCD11, BCL9, PRKCB, EXT2, CPNE5, SACS, CUBN, ADAM32,
EPO, RGL1, PCDH15, STAG3, UNC79, P4HB, FLI1, NOTCH1, AIFM1, LCP1, IL1RAP, MAP3K14, ATRX, TRIM33, PPARD, TOP2A, XPC, NIN, DAB1, BTG1, RHPN2, TTN, BLNK, CHD8, NUP98,
MLLT11, ADAMTSL3, EIF2AK4, STAT3, PRKG1, TSSK1B, RIPK1, ILK, CD160, ETV1, TRIB2, NCOA1, ETV4, PTK6, CACNB2, HERC2, AKAP9, PDGFRA, RECQL4, PCM1, CNTN6, SIRAL2, ZAP70, FAS, HSP90AB1,
PDGFA, SORL1, GTSE1, LATS2, GUCY2C, NCOA3, TENM1, KLK7, JAK3, STAT5A, PIK3C3, RGL2, CDK11B, TIE1, TGFBR1, LRP1B, CYP1A2, PTEN, GRIA3, TAF1L, EXT1, TGFB2, DCLK3, ABI1, MAML2,
GPC3, COQ8A
